Disease: Scott syndrome
Species: Caenorhabditis elegans
Database: Alliance of Genome Resources disease annotations
Description: A blood coagulation disease characterized by autosomal recessive inheritance of hemorrhagic episodes due to impaired platelet coagulant activity that has material basis in homozygous mutation in the TMEM16F gene on chromosome 12q12.
Identifier: DOID:0111052
Synonyms: ANO6-RELATED CONDITION; BDPLT7; bleeding abnormality due to deficiency of platelet biding of factor X; familial prothrombin consumption inhibitor; familial prothrombin conversion defect; platelet-type bleeding disorder 7
Parent terms: is a syndrome; is a Inherited Blood Coagulation Disease
Evidence codes: IEA electronic annotation

Associated genes (1):
- anoh-1 (Anoctamin): implicated via orthology, IEA based on ANO6 (Hsa)
